# CARVEOL

Organism: Homo sapiens
Source: DSigDB
Evidence: PubChem bioassay activity

Targets (1):
- HSPA5 (heat shock protein family A (Hsp70) member 5): Potency 11.2202 uM
